# ventral part of PHyB

Organism: Mus musculus (genes given as human orthologs)
Source: Harmonizome dataset Allen Brain Atlas Adult Mouse Brain Tissue Gene Expression Profiles
Set type: tissue
Association: gene-tissue associations by differential expression of gene across tissues
Measurement: gene expression by in situ hybridization

High expression (543):
DNAH7, FOXB1, RNF41, MME, SHISA4, LRRC72, AUNIP, GZMK, DPH2, RPA3, SLC26A1, TBC1D32, ODAD4, PREX1, ITM2A, NCK1, ANKMY2, SLC12A4, CCDC78, SPAG16, FGFR3, STRC, UPP2, RNASE10, CHSY1,
ZBTB11, HFM1, MTHFD2L, ADCYAP1, PRR14L, SDSL, ITGB6, EPPIN-WFDC6, CYB5D2, MARVELD3, ALKBH4, CEP128, L3MBTL1, IL17F, BRCA1, SENP1, SP1, SYCE1, CALCRL, FOXJ1, RAB5C, GARRE1, CNR2, SLC3A1, RPN2,
F13B, BSX, AIDA, CD163, PRSS58, MYCBPAP, RBL1, WASHC3, AMIGO3, EGFL7, PAWR, KIF4A, C10orf53, PKP1, FAM161A, SMC2, KCNQ1, RNASE2, GPM6A, CNTF, SETD1A, SRFBP1, GTF3C2, LRG1, CSN2,
DNAH2, NCAM1, TRIM47, DCAF7, SLC35E4, C2orf68, PITHD1, TRIM17, PIK3R4, PLAGL1, INPP5D, TGFBR1, HUS1B, HPRT1, CCDC122, YDJC, DDX39A, DNAJC16, TES, SNAPC1, DERA, TEDDM1, PRSS33, ANKS6, DUSP19,
CCDC93, CWC25, FAM76B, AKAP8L, TNFAIP3, TM9SF1, CNGA4, CDC14A, MSRB2, GLYR1, LRRC36, TMEM168, ZC3H8, GPR160, RFX7, SHD, EAF2, ASB4, KCTD10, GPR171, POLE3, ADAMTS2, ZFYVE27, BLTP1, LMO1,
GPC4, ATAD5, GRN, CNTN5, ASTN1, CIMAP2, C1QL4, F2RL2, RPS23, INAVA, DUSP11, HDC, KRTCAP2, KIF17, DCXR, POU2F2, CALCR, UGT1A4, CCDC171, GBP6, HINT3, WDR6, LOXL3, PCBD1, TRIM56,
GPR45, C3, CDX2, GGPS1, PRMT6, GALR1, FZD5, KRT24, AREG, ALPI, CREBRF, SOX2, CFAP54, PLB1, DEFB116, C2, SLC49A4, CARTPT, RNASE4, TTLL8, LHX9, TIMP1, KIF2C, PDIA2, DNAH9,
AMY2B, GRM6, ZP3, FAM162B, SLC61A1, CLEC1B, TNFRSF17, POLE2, VWA1, GNAI2, CSMD3, CACNA2D1, USE1, CYP2J2, CCSER1, BTF3L4, KLKB1, ZFP57, TENT5A, CEP41, RBMX2, RASSF9, IZUMO3, COPG1, UNC119,
ALG5, POU5F2, RIMKLB, SPATA46, HUWE1, MARVELD1, HTT, CCDC82, CASTOR2, AHCY, SAMHD1, RAB9A, ORMDL3, ZMYM5, PRMT2, TRO, SET, NGRN, EIF3H, OR11A1, SAMSN1, SDC2, CDK20, TRPT1, P2RX3,
MACROH2A1, MTNAP1, DHRS7C, CWC15, ADRA2A, ILF3, CDCA2, NHERF4, GAST, OR5AR1, LAMP3, PGRMC1, MMP14, EXOC6, HCRT, AAMP, ADAMTS1, PABPN1, FHL1, IL10RA, TMX1, RIC1, BPIFA2, GPR83, ARHGAP22,
PITX2, PTER, ASL, PODXL2, CD320, SH3TC2, PYGL, SSTR1, HNF1A, SEMA5A, DCPH1, GUF1, TKTL2, ANGPT1, PMCH, CD8B, LGALS2, H2AC15, CLEC4G, VWA3A, DONSON, AFF4, ZNF639, CGRRF1, HYCC2,
N4BP1, ABCA6, FXYD6, LEPR, DNAAF5, VWDE, GHRHR, POLR2C, CHDH, MTERF1, TRAPPC12, RALBP1, CCDC180, SLC26A5, MUC13, SLC47A1, C1QTNF3, RBM14, PCSK1, NCAM2, ARFIP1, RPS25, LRIT2, FBXL2, CGREF1,
SLC31A2, KMT5C, SNX20, EPB41L4A, BSPRY, OR52L1, AGXT2, DLEC1, SCG2, PTGIS, PLXNC1, NFRKB, LY96, SLAMF9, PIK3C2A, LMBR1, BTN1A1, AMACR, EML6, ARSK, TMEM145, FBXO10, NATD1, AHSG, COL6A6,
PPP1R14C, IDO2, ZMYM3, ITIH3, RAC2, ATP13A5, TNRC6A, CDCA3, IFRD2, OR52D1, USP24, SLC15A1, MRGPRE, B3GALT4, KLHL3, FGF20, RMDN1, PCDHB5, CLDN6, RRM1, PLEKHS1, BEX4, NPHS2, DNAI4, ARMC12,
C1orf74, DCBLD1, MPPED2, CRABP2, SH3YL1, ZNF627, PTGR2, HECA, REC114, TMED4, KRABD3, BRMS1L, ADIPOQ, CAAP1, HTRA2, GGT1, GPLD1, DENND2B, IL4, BTRC, SLC7A5, DEPP1, ALOX12B, GABRP, ABCC12,
RAB31, HSPA13, CRELD2, SLC17A9, MYCBP2, ARHGAP6, PLET1, COL4A1, ADAMTS12, AMDHD2, RCN1, PAFAH2, ACADVL, BCS1L, FIS1, UFSP1, OTP, RBM4, MRPS31, UQCRC2, CXCL10, GLB1L, KAZN, TRMT2A, DDX39B,
WIF1, BAIAP2L1, ZAP70, EXOSC7, ECE2, KCTD19, TNFRSF18, BRD3, GABRQ, TMEM179, CISD2, SETD5, CNPY3, RCBTB2, HINT2, DCLRE1B, INTS8, MARCKSL1, SCAMP2, HORMAD1, RHOD, C22orf23, MMP20, FKBP6, BMPER,
SEMA4A, RPS8, TASL, ZBTB20, ZNF410, TSPAN10, TM2D3, CD99L2, PGAP6, FRMPD2, FBLN1, CDC6, D2HGDH, KIAA1328, DNAH5, DUSP29, BTC, ELP2, LAIR1, CMTM7, NSL1, CFAP52, DNAJC11, FBP2, ANO1,
DMTF1, FGF3, CCDC27, IAPP, BAIAP3, KBTBD11, ETNPPL, IQCB1, CDK5, SPMAP1, EBF3, GNB2, NKTR, NSG2, WDR55, ZNF830, MDH1B, CCDC73, APOF, LCN8, CELSR3, NUDT2, IFIT1B, RHEBL1, NEU4,
NEK2, GSX1, LFNG, SP4, GPX3, CRTC3, GTF2I, ATG4A, ICAM4, SNAPC3, NTAN1, CD44, HSP90B1, ELF2, PRMT1, NLGN2, SOX17, CDH5, TSPAN7, TMEM100, TAF9, SLC5A9, BARHL2, GRM2, ARG1,
ASPN, PPEF2, FZD9, SLC17A6, OBSCN, GOLGA5, HIF1A, CLCA2, SEC24D, SCNN1A, F8, LSM14A, SGSM1, CSPG4, AMHR2, SERPINA10, NPL, PLA2G10, DNAJC17, NAP1L5, REST, ARL10, HOOK2, ELMOD2, FRAT1,
GALNS, C5orf63, ZMYND10, ZNF205, C18ORF21, MCM3AP, AADAT, BBS7, ZBTB24, HEYL, PKP3, ZDHHC6, CDK4, MARCHF7, GPC3, TMUB1, ERBB4, OLFM2

Low expression (635):
TMEM220, TPRG1, RASEF, RAB33B, FANCM, POLR2G, TADA1, TENT4B, INIP, TXLNG, OR11L1, ZFP37, MAP3K10, DESI2, TLCD3A, ANTXRL, TMEM216, CACTIN, KRT35, TRIM8, F11, MTRF1L, SCUBE3, TAF5L, RIIAD1,
PDE6C, SPPL2C, E2F8, KCNG1, SOAT1, HSD17B1, OTOG, ZFAND4, NEB, MYO5C, GAL3ST2, ULBP1, XAF1, KCTD17, OR13J1, CSTF1, P3H2, FKTN, MRE11, ACYP1, CDS1, ISG20L2, LBR, TBC1D9, RIN3,
ZNF277, RCOR1, TNS4, ZDHHC3, KLF12, LMNB2, PPP2R1B, AGRP, IL1RAPL2, PADI3, PPP1CA, NUDT7, NPLOC4, TMEM61, PDZD7, DDX49, MMP23B, ABO, CD207, GLCCI1, GMPPB, ARL4D, CAVIN4, STARD3, BRSK2,
PABPC5, RO60, DTWD1, MSH3, CARD19, RNF4, EIF1AX, CLEC16A, TMED5, FCAMR, ARL11, PNLIPRP1, HAPLN1, GPR151, TAB1, LCN10, RSPO3, CD53, KHDC4, DCPS, CLRN1, KRT75, PDP2, TENT5D, PSMB10,
CSTA, SMCO2, UFM1, SLC9A4, SPACA9, RILP, HPGDS, SRARP, SNAP23, SPO11, KLB, ZNF729, MVB12B, B3GALT1, NAA30, CRYBG3, PUS7L, MS4A13, RAD51C, ZC2HC1A, COX20, GPRIN3, CHIT1, LPP, MIA3,
CHMP2B, ATP5MF-PTCD1, SLC9D1, ADRA1D, CEL, INTS15, TERF2, CDC42BPB, SEPTIN12, HDX, PILRB, MYO15A, PTGER3, POLR2E, PGP, GBA2, CD8A, FOXK1, SAPCD2, PKN3, IL12RB2, CHLSN, DYRK2, ITGA6, QRFPR,
ADAM20, CEP43, CNEP1R1, BMPR1B, SCTR, ANXA7, KCNA3, ZBTB45, PPIG, WSCD2, TRMT61A, ATP5MC1, MANBA, PLEKHD1, PCDHAC2, THNSL1, SEH1L, PDCD10, PLCE1, FHIP2B, COQ6, TWIST1, GRAMD2A, TLN2, FBRSL1,
FITM1, DPPA2, LCN9, ACTR6, OR52I2, PCNX2, ANKIB1, AOC3, ADRA1A, SLC25A36, ANKEF1, HES2, FHDC1, CCNG2, FNDC10, LPAR4, TUBD1, ACBD5, DMRTC2, SEPTIN2, OGDHL, B4GALNT3, RANBP3, TRPA1, CENPN,
OR1N2, C10orf88, UBE4B, ARHGEF37, EXOC4, OAS2, ARL14EP, AWAT2, COL5A3, PRORP, CFAP299, CDC26, NANOS2, DEPDC1B, CPEB3, LSM14B, RPS6KA3, YIPF1, DHPS, UMODL1, PTCD3, TESC, SCIN, PRSS21, CCDC134,
CXCL6, OSM, TRIM6-TRIM34, LZTS2, PDCD2L, MTDH, UBE2U, MED16, TTC36, STARD8, GRIA3, PGS1, ATP5PO, TDP2, TNNT2, BOD1L1, CLTB, MOB4, TPPP2, PLAG1, ALOXE3, RHBDD3, PTEN, BRF2, SNRPD3,
IKBKG, OPN3, ZCCHC4, C3orf18, ANKMY1, TSLIG3B, SLC38A9, KCNK15, ORAI2, METTL4, ZNF367, JMJD1C, ZNF316, IFT54, TEDC1, OLA1, NUDT19, OTUD6A, TYMP, UNC13D, TEX30, ARL13A, AGTPBP1, ZNF474, TTC21B,
PTPRU, SIGLEC8, TCF20, ATP1A1, KCNJ12, CEBPE, ZNF558, RBM20, STON2, LAMP2, LYPD8, RWDD3, NAF1, PTRHD1, TCHHL1, LMTK2, CCR4, CAP2, POLR2J, GPHB5, NQO1, VCPIP1, ASPG, SH2D6, RBPJL,
CCDC182, TPP2, BACH2, LRRFIP1, CCR1, SLC35D2, MTO1, ANKRD12, PLPP6, NCCRP1, JADE3, VAX2, PPDPF, CLTRN, UBE2D1, CYB5R2, DUOX1, GK, CMTM2, BUD13, CDK5RAP2, RABEP1, EGR2, LRIG2, MMS22L,
PIK3CB, LZTS1, IPO11, LOC101928991, ADGRG7, PPFIA1, RBP2, PEX16, LAMP5, KHNYN, GNG13, COL4A6, NUDT5, TMC1, C8B, KLF8, XDH, DCAF8, LSG1, UPK2, DQX1, MAP2K7, TDRP, TXNDC8, FAR2,
MCHR1, PIGC, LIN52, ADAM19, SVOPL, CIAPIN1, ZNF48, WDR38, PPM1L, SEMA3G, INS, PUDP, PTPN20, GNG10, RAB10, DSC1, NAPA, KIAA1549L, ABCG1, AKAP14, ATP2B2, DHX35, ZSWIM4, RLIG1, CERK,
TTC19, ODAD3, RECQL4, ATP10A, WDR7, SSUH2, ICA1, PAIP1, ATG4C, ZNF800, SUPT4H1, ZNF583, ATP2A2, MSRB3, CPEB1, COXFA4L2, SLITRK4, THADA, MBLAC2, INSC, DHX38, SNX31, CCL20, SLC28A1, RP2,
PACSIN3, CC2D1B, SPEG, GID4, IGFALS, ALAS2, TRPC3, SMAD4, NANOS3, MYCT1, AMER1, TRIM7, COIL, RHOT1, BLTP3B, UQCR10, IFI16, KRT73, EID2, PDPN, TMOD1, DAPK3, TRIM23, RTP1, BPIFB2,
FUT9, FAM163A, TSSC4, PRKDC, AP1M1, XRCC3, GSPT1, PDE12, NIPBL, C4orf36, RNASE6, TRIM72, DDA1, HIF3A, MYL1, ZNF23, NUP85, MCTP1, CALN1, HSD17B14, UBALD2, EML1, CUZD1, ARHGEF11, JAGN1,
RUVBL2, PRPS2, WDR20, WDR82, AMBP, KLHL38, PRKAG1, ZNF317, HDLBP, MIEF1, ACTC1, RAD52, LEMD3, CTR9, SCYL2, C1orf52, MYPOP, OCA2, SCFD1, PSPH, GPR20, GRPEL2, SLCO5A1, CDK8, FCGR1A,
SATB2, ABTB2, MOCOS, AREL1, ASIC4, GIP, HARS1, DCAF5, SSMEM1, TSPAN5, CDKN2AIP, SFMBT2, HCFC1R1, RNF19B, C12orf42, SDF2L1, LYST, CDC37, GAB2, PCLO, CRB2, TAS2R38, DDX4, GP2, SF3B1,
GTPBP2, TPD52L2, AWAT1, USF3, PCDHA2, C8orf34, FAM174A, ANGPT4, DNAJC14, RNF103, ABCC1, DUSP4, CRTAM, DPP8, ZNF326, F2RL3, SLC4A10, NACC1, HAL, TP53INP2, TPGS2, MYO6, FABP4, KDM5C, MEGF11,
CRYBG1, ZCWPW2, MTX1, ABCG8, ICE2, TOMM70, ZNF382, RDH11, LMAN2, MRPS9, ZC3H12C, KLHL12, RNF216, SHISA6, HOXD8, BRAP, RHOF, ATP5MG, TRIM10, ACAP3, DARS1, HECTD1, RAB3D, JMJD4, SGF29,
PEX13, MTHFD1, NANOG, HPSE2, TRMT44, CDC42EP4, HAS3, NAT9, NEK1, CYTH1, NYAP2, ZFC3H1, COG6, PCNX3, COL5A1, HELZ, MEGF10, GPBP1L1, HAT1, MOB3C, LSR, ITPA, PFN3, MED20, PLGRKT,
PARP1, C11orf86, ZKSCAN5, RNF181, GRAMD1B, SLC22A25, DHRS4, GIMAP1-GIMAP5, RNF157, IPO7, LPCAT4, PHF21A, TBC1D22B, SLX4IP, TCEANC2, CNTRL, ZNHIT2, NKAPL, CDK6, TNFRSF13B, LVRN, CDHR1, DHX16, NMU, MEN1,
TMEM256, PLEKHG4, PIP4P2, H1-0, PEAK1, AGR3, DHX37, ZFAT, YIF1B, GMNC, E2F4, BMP5, DDX60, ATP5MJ, ADAM11, NAALADL2, ZNF780A, ESF1, SNN, AICDA, LMNB1, TBC1D30, TYSND1, ATP2C1, LDAF1,
BAG5, ADGRE1, ZNF280B, CLEC4F, PPM1J, CORO2B, IFT70B, RNF220, ADCY10, SEMA3E
